monosaccharide binding
Caenorhabditis elegans, Gene Ontology annotations

Binding to a monosaccharide. Monosaccharides are the simplest carbohydrates; they are polyhydroxy aldehydes H[CH(OH)]nC(=O)H or polyhydroxy ketones H[CHOH]nC(=O)[CHOH]mH with three or more carbon atoms. They form the constitutional repeating units of oligo- and polysaccharides.

Identifier: GO:0048029
Parent terms: is a carbohydrate binding; is a small molecule binding
Child terms with annotated genes: D-glucose binding (3); D-mannose binding (2); L-ascorbic acid binding (9)
Aspect: molecular function
Evidence codes: IBA biological aspect of ancestor; ISS sequence or structural similarity

Genes annotated directly (2):
- gpi-1 (Glucose-6-phosphate isomerase): enables, IBA
- clec-49 (C-type lectin domain-containing protein): enables, ISS PMID:10469567

Further genes annotated to more specific terms (14):
- phy-3 (Fe2OG dioxygenase domain-containing protein)
- hxk-2 (Phosphotransferase)
- egl-9 (Hypoxia-inducible factor prolyl hydroxylase)
- ile-2 (L-type lectin-like domain-containing protein)
- phy-4 (Fe2OG dioxygenase domain-containing protein)
- Y43F8B.19 (Fe2OG dioxygenase domain-containing protein)
- let-268 (Procollagen-lysine,2-oxoglutarate 5-dioxygenase)
- hxk-1 (Phosphotransferase)
- C17G10.1 (uS12 prolyl 3-hydroxylase)
- C14E2.4 (Fe2OG dioxygenase domain-containing protein)
- phy-2 (Prolyl 4-hydroxylase subunit alpha-2)
- dpy-18 (Prolyl 4-hydroxylase subunit alpha-1)
- ile-1 (L-type lectin-like domain-containing protein)
- hxk-3 (Phosphotransferase)
